C1orf159 (Homo sapiens): relations recorded in curated interaction databases

C1orf159 interacts with ARMC6 (IntAct/BioGRID) [PMID 28514442, 33961781]; GBP5 (IntAct/BioGRID) [PMID 28514442, 33961781]; HNRNPH1 (BioGRID) [PMID 26760575]; HNRNPL (BioGRID) [PMID 28611215]; LGALS8 (IntAct/BioGRID) [PMID 26186194, 28514442, 33961781]; LRRC55 (BioGRID) [PMID 33961781]; MAGEA8 (BioGRID) [PMID 33961781]; TFRC (IntAct/BioGRID) [PMID 32296183]; TOMM6 (IntAct/BioGRID) [PMID 32296183].